Organism: Homo sapiens
Source: Harmonizome dataset NURSA Protein Complexes
Set type: protein complex
Association: protein-protein complex associations by identification of protein in complex recovered using IP-MS
Measurement: protein complex by immuno-precipitation followed by mass spectrometry

Genes (392):
AHNAK, PSMC6, DDX5, EWSR1, PPP1CA, PINX1, NUMA1, CKAP5, TJP2, ZFC3H1, HRNR, TUBA1A, NUDT21, KDM1A, MYO6, EEF1A1, TRIM21, VIM, VPS13C, CAPZB, LDHA, ACTC1, SEPTIN10, MTA2, HSP90AB1,
PRPF8, INTS1, PRRC2C, RPL8, BCAS2, SCAF4, HNRNPH2, RPL19, KIF5B, MSL2, FNBP4, EEF1G, CLTB, SMARCB1, NAA16, CSNK1E, SP1, KIF23, RPS8, USP39, YLPM1, MAP4, RFWD3, SNRPA, RPS3A,
NUP43, MDC1, HSPA1B, TJP1, RPA2, EEF1D, TUBA3C, TAF15, FTSJ3, U2SURP, HNRNPA3, PUF60, NOP16, PRRC2A, HNRNPA2B1, COPZ1, HSPD1, RCOR1, TUBA3E, SF3B2, RPL14, HDAC1, RPL13, SF3B1, CLASP1,
TJP3, MYO18A, VASP, HNRNPU, SNRNP200, SPAG9, SF3B3, TOP2B, MAD1L1, LIMA1, EPRS1, HNRNPM, HSPA8, XRCC6, CLTC, INTS2, PRKDC, ALDOA, RPA1, EIF5B, TPX2, TUBB6, CCDC124, PTBP1, RRN3,
TARDBP, GTF2H4, POLR1E, ACTA1, RFC2, MLF2, DDB1, RARS1, INO80E, U2AF1, CHD1L, ARHGEF2, TRIM25, NABP2, SPTAN1, DYNC1LI2, NPM1, AHCTF1, PLOD1, ATXN2L, TRIP13, OGA, DDX46, CSNK1A1, HNRNPD,
RPL7A, INTS6, MSL3, HNRNPK, YBX1, HSP90B1, CCAR2, HSPA5, UBA52, WDR5, RPS3, DBN1, ALPI, PCBP2, FUS, DAB2, IQGAP1, CPSF7, VCP, DSP, MYH9, PHF8, PRPF40A, RPS4X, DIMT1,
INTS3, PSPC1, AKAP8L, EEF1B2P3, MYH11, MRGBP, ABLIM1, TOP2A, G3BP2, TPM4, WIZ, RPL4, WDR74, KAT8, HSPB1, ANXA2, YWHAB, GCC2, H1-1, SLX9, CCT5, SEPTIN7, ADAR, EXOSC10, RBM25,
HNRNPR, NEFM, EP300, KARS1, CCT2, DDX17, HERC2, ANLN, CLASP2, RBM33, MARS1, DDX52, DNAJA1, TPR, CHD8, DIDO1, YWHAE, HSP90AA1, SYNCRIP, PRC1, CDC5L, WDFY4, EIF2S1, SRP68, RPRD2,
SMARCC2, TUBB3, HSPA9, RUVBL1, DYNC1H1, CALD1, RANBP2, HNRNPDL, MSL3B, MED4, TUBA1B, B3GLCT, WDR82, RBMXL1, MISP, TPM1, NONO, LMNA, RPS13, SEPTIN9, RAVER1, RPS2, PCBP1, HSPA4, RPL7,
TUBB, CDK9, HNRNPC, GAPDH, RPL9, ACTA2, G3BP1, RPS18, RPL13A, POLR1C, RUVBL2, RFX5, PRPF19, RRM2, SPTBN1, DHX15, MED30, DDIT4, CCT8, KLC2, SMARCA5, FIP1L1, SEPTIN2, KIF2C, XRCC5,
SQSTM1, HNRNPA1, PCMTD1, RPS6, HNRNPUL1, DHX9, RPS4Y1, TOP1, TANC1, RAD50, TPD52L2, KIFC1, RPLP1, EEF1A2, HSPA1L, PWWP2A, PPP1R10, RPL3, EXOSC6, RPL11, BUB3, SNRPN, RBM39, UBR5, CHD4,
CPSF6, SNRPB2, HMGA1, SFXN3, MKI67, POLDIP3, TUBB2A, MATR3, RFC5, SET, UTS2B, AIMP1, HMG20B, KHDRBS1, EXOSC2, RBM28, ZC3HAV1, MYO1C, HNRNPA0, RBM14, TPM3, PUS7, ANKRD60, CCT3, TCOF1,
H1-2, EXOSC1, BYSL, EFHD2, BASP1, RBMX, SLAIN2, RPL23A, PLEC, RPS24, PYM1, RPLP0, RANGAP1, CHMP4B, PSME3, DDX3X, GAPVD1, TPM2, NCOR2, FLNA, NARS1, UBTF, XRCC1, ACTBL2, RCN1,
MED17, SRP14, ALYREF, SMC3, NOLC1, WNK1, CNOT7, PRDX2, RFC1, GATAD2B, SERPINB12, TOX3, HCFC1, CNOT9, CRBN, SERBP1, RPL6, RPS27A, ACTB, RBM17, GTF3C5, ACTL6A, GTF2I, AP2M1, SMARCA4,
PPIB, RACGAP1, HNRNPAB, GEMIN5, CCNT1, GSE1, SFPQ, SPTBN2, FIBP, SLTM, CHLSN, POLR1G, SART1, CCAR1, PPP1R12A, RFC4, TOX4, HSPA6, SMARCE1, RFC3, PARP1, RIF1, H1-10, PNO1, CAPRIN1,
EIF4A2, SEC16A, YWHAG, TMOD3, C8orf33, DCD, EBNA1BP2, SNRPA1, CSNK1D, CCT6A, SNRPB, TUBB4B, SRRM2, CNOT1, BAG2, DDX21, LARS1

Gene list: ab_N_YW (RFWD3)
